Organism: Homo sapiens
Source: GenCC gene-disease validity submissions

Genes (1):
- GBA1 (glucosylceramidase beta 1): strong (autosomal recessive, Genomics England PanelApp); strong (autosomal recessive, Labcorp Genetics (formerly Invitae)) PMID:1594045 PMID:9153297; supportive (autosomal recessive, Orphanet) PMID:20301446

Disease: Gaucher disease type I
Identifier: MONDO:0009265
